Organism: Mus musculus
Source: miEAA, miRTarBase mature

microRNAs (1):
mmu-miR-22-3p

microRNA set: Mecom
